Relations of Homo sapiens SCML1 in MSigDB transcription factor motif sets, through Pathway Commons

SCML1 has its expression controlled by ATP12A; CDX2; CEBPA; DBP; FOXA1; FOXD1; FOXF2; FOXI1; FOXJ2; FOXL1; FOXO1; FOXO4; GCM1; HOXA9; IRF8; LEF1; MECOM; MEF2A; MEIS1; NR3C1; POU2F1; RXRB; VDR.